Organism: Homo sapiens
Source: Human Protein Atlas (part 2 of 2)

Genes, continued:
- OXNAD1: (lineage enriched, 81.2 nTPM)
- P2RX7: (group enriched, 1.4 nTPM)
- P2RY11: (group enriched, 18.9 nTPM)
- P3H4: (group enriched, 5.0 nTPM)
- PAGE5: (lineage enriched, 1.9 nTPM)
- PAK3: (lineage enriched, 1.0 nTPM)
- PALS2: (group enriched, 2.3 nTPM)
- PARVA: (lineage enriched, 1.0 nTPM)
- PBX4: (lineage enriched, 3.1 nTPM)
- PBXIP1: (group enriched, 197.9 nTPM)
- PCBP4: (group enriched, 12.1 nTPM)
- PCLAF: (lineage enriched, 23.6 nTPM)
- PCSK1N: (lineage enriched, 6.4 nTPM)
- PDCD1: (lineage enriched, 12.4 nTPM)
- PDE2A: (group enriched, 7.3 nTPM)
- PDE3B: (group enriched, 6.3 nTPM)
- PDE4B: (group enriched, 34.8 nTPM)
- PDGFB: (lineage enriched, 10.0 nTPM)
- PDGFD (platelet derived growth factor D): (group enriched, 16.4 nTPM)
- PDK1: (group enriched, 21.3 nTPM)
- PGLYRP2: (group enriched, 2.3 nTPM)
- PHLDA1: (group enriched, 1.6 nTPM)
- PHLDA2 (pleckstrin homology like domain family A member 2): (group enriched, 1.8 nTPM)
- PHLPP1 (PH domain and leucine rich repeat protein phosphatase 1): (group enriched, 1.3 nTPM)
- PI16: (lineage enriched, 66.3 nTPM)
- PIK3IP1 (phosphoinositide-3-kinase interacting protein 1): (lineage enriched, 500.6 nTPM)
- PIK3R3: (group enriched, 2.3 nTPM)
- PKIA: (lineage enriched, 21.5 nTPM)
- PKMYT1: (lineage enriched, 1.3 nTPM)
- PLAAT3: (group enriched, 55.1 nTPM)
- PLCG1 (phospholipase C gamma 1): (group enriched, 6.4 nTPM)
- PLCL1: (lineage enriched, 1.4 nTPM)
- PLCXD2: (group enriched, 1.8 nTPM)
- PLD6: (group enriched, 11.9 nTPM)
- PLEK2: (lineage enriched, 3.1 nTPM)
- PLEKHA1: (group enriched, 28.2 nTPM)
- PLEKHA7: (group enriched, 1.9 nTPM)
- PLEKHB1 (pleckstrin homology domain containing B1): (lineage enriched, 84.0 nTPM)
- PLEKHF1: (group enriched, 184.2 nTPM)
- PLEKHG3 (pleckstrin homology and RhoGEF domain containing G3): (group enriched, 15.4 nTPM)
- PLK1 (polo like kinase 1): (lineage enriched, 5.7 nTPM)
- PLLP: (lineage enriched, 14.5 nTPM)
- PLOD3: (group enriched, 12.6 nTPM)
- PLPP2: (lineage enriched, 6.6 nTPM)
- PLS1: (group enriched, 2.5 nTPM)
- PM20D1: (lineage enriched, 2.2 nTPM)
- PMCH (pro-melanin concentrating hormone): (lineage enriched, 9.6 nTPM)
- PNPLA7: (group enriched, 1.2 nTPM)
- PODN: (lineage enriched, 5.1 nTPM)
- POGLUT2: (group enriched, 2.2 nTPM)
- PPP1R3F: (lineage enriched, 9.4 nTPM)
- PPP2R2B: (group enriched, 6.2 nTPM)
- PRDM1: (group enriched, 33.7 nTPM)
- PRF1 (perforin 1): (group enriched, 900.8 nTPM)
- PRG4: (lineage enriched, 1.2 nTPM)
- PRKCH: (group enriched, 136.2 nTPM)
- PRKCQ: (group enriched, 39.8 nTPM)
- PRR5: (group enriched, 28.6 nTPM)
- PRSS2: (group enriched, 2.9 nTPM)
- PRSS23: (group enriched, 104.9 nTPM)
- PRSS35: (lineage enriched, 19.5 nTPM)
- PSAT1: (lineage enriched, 15.2 nTPM)
- PTCH1: (lineage enriched, 6.2 nTPM)
- PTGDR: (group enriched, 68.2 nTPM)
- PTPN4: (group enriched, 35.1 nTPM)
- PTPN7: (group enriched, 46.5 nTPM)
- PTPRM (protein tyrosine phosphatase receptor type M): (group enriched, 4.7 nTPM)
- PTTG1: (lineage enriched, 218.7 nTPM)
- PVRIG: (group enriched, 352.7 nTPM)
- PYCR1: (group enriched, 1.6 nTPM)
- PYHIN1: (group enriched, 97.4 nTPM)
- PZP (PZP alpha-2-macroglobulin like): (lineage enriched, 1.1 nTPM)
- RAB25: (lineage enriched, 1.3 nTPM)
- RAB43: (group enriched, 2.8 nTPM)
- RAB6B: (lineage enriched, 7.4 nTPM)
- RAD54B: (group enriched, 1.9 nTPM)
- RAD54L: (lineage enhanced, 1.1 nTPM)
- RADX: (group enriched, 1.5 nTPM)
- RAI2: (lineage enriched, 1.8 nTPM)
- RALGDS: (group enriched, 24.0 nTPM)
- RARG: (group enriched, 18.9 nTPM)
- RASGRF2: (lineage enriched, 5.2 nTPM)
- RASGRP1: (lineage enriched, 4.8 nTPM)
- RBM11: (lineage enriched, 1.2 nTPM)
- RCAN2: (lineage enriched, 2.1 nTPM)
- RCAN3: (lineage enriched, 38.3 nTPM)
- RCN3: (group enriched, 6.9 nTPM)
- RDM1: (lineage enhanced, 2.6 nTPM)
- REG4: (lineage enriched, 24.7 nTPM)
- RETREG1: (group enriched, 8.8 nTPM)
- RGCC: (lineage enriched, 160.9 nTPM)
- RGMB: (group enriched, 3.3 nTPM)
- RGPD2: (lineage enriched, 9.8 nTPM)
- RGS1: (group enriched, 21.9 nTPM)
- RGS3: (group enriched, 24.9 nTPM)
- RGS9: (group enriched, 9.8 nTPM)
- RHEBL1: (group enriched, 10.5 nTPM)
- RHOBTB3: (group enriched, 1.9 nTPM)
- RHOXF1: (lineage enriched, 4.7 nTPM)
- RIC3: (group enriched, 6.6 nTPM)
- RLN2: (group enriched, 4.2 nTPM)
- RMI2: (group enriched, 1.4 nTPM)
- RNF144A: (group enriched, 2.4 nTPM)
- RNF145: (group enriched, 6.3 nTPM)
- RNF157: (group enriched, 5.8 nTPM)
- RNF214: (group enriched, 20.6 nTPM)
- ROM1: (group enriched, 1.2 nTPM)
- ROR2 (ROR family WNT receptor 2): (lineage enriched, 1.0 nTPM)
- RORA: (lineage enriched, 26.7 nTPM)
- RORC: (lineage enriched, 50.2 nTPM)
- RTKN2: (lineage enriched, 16.7 nTPM)
- RTN4R (reticulon 4 receptor): (lineage enriched, 10.8 nTPM)
- S100A10: (group enriched, 1183.5 nTPM)
- S100A5: (group enriched, 3.7 nTPM)
- S100B: (lineage enriched, 361.7 nTPM)
- S1PR2: (group enriched, 12.4 nTPM)
- S1PR5 (sphingosine-1-phosphate receptor 5): (lineage enriched, 300.0 nTPM)
- SACK1D: (group enriched, 2.0 nTPM)
- SAMD10: (group enriched, 3.5 nTPM)
- SAMD3: (group enriched, 114.1 nTPM)
- SARDH: (lineage enriched, 8.5 nTPM)
- SATB1: (group enriched, 104.8 nTPM)
- SCML4: (group enriched, 75.0 nTPM)
- SDR42E1: (group enriched, 2.2 nTPM)
- SEC14L2: (lineage enriched, 3.8 nTPM)
- SELENOM (selenoprotein M): (group enriched, 233.8 nTPM)
- SELP: (group enriched, 8.8 nTPM)
- SEMA3G: (lineage enriched, 1.4 nTPM)
- SERPINE2: (group enriched, 13.0 nTPM)
- SESN1: (group enriched, 74.6 nTPM)
- SFRP5: (lineage enriched, 3.6 nTPM)
- SFXN1: (group enriched, 36.4 nTPM)
- SGCE: (group enriched, 2.1 nTPM)
- SGTB: (group enriched, 13.6 nTPM)
- SH2D1A: (group enriched, 147.5 nTPM)
- SH2D2A: (group enriched, 66.6 nTPM)
- SHISAL2A: (group enriched, 7.0 nTPM)
- SIRPG: (lineage enriched, 370.4 nTPM)
- SIT1: (group enriched, 354.3 nTPM)
- SLA2: (group enriched, 33.4 nTPM)
- SLAMF1 (signaling lymphocytic activation molecule family member 1): (group enriched, 51.2 nTPM)
- SLC16A11: (group enriched, 1.5 nTPM)
- SLC1A7: (lineage enriched, 2.2 nTPM)
- SLC25A42: (group enriched, 2.8 nTPM)
- SLC35G2: (lineage enriched, 1.0 nTPM)
- SLC44A3: (lineage enriched, 1.8 nTPM)
- SLC4A10: (lineage enriched, 63.4 nTPM)
- SLC9B2: (group enriched, 6.4 nTPM)
- SLCO4C1: (group enriched, 3.8 nTPM)
- SLFN5: (group enriched, 69.0 nTPM)
- SNPH: (lineage enriched, 1.0 nTPM)
- SOAT2: (lineage enriched, 1.1 nTPM)
- SOCS3: (group enriched, 3.1 nTPM)
- SPAG5: (group enriched, 5.0 nTPM)
- SPATS2L: (group enriched, 31.6 nTPM)
- SPEF2: (group enriched, 4.0 nTPM)
- SPMIP8: (lineage enriched, 1.3 nTPM)
- SPOCK2: (lineage enriched, 79.8 nTPM)
- SPON1: (lineage enriched, 3.3 nTPM)
- SPON2: (lineage enriched, 256.9 nTPM)
- SSTR3: (lineage enriched, 1.1 nTPM)
- ST6GALNAC1: (lineage enriched, 8.9 nTPM)
- ST6GALNAC6: (group enriched, 25.6 nTPM)
- STAC: (group enriched, 1.5 nTPM)
- STAP2: (group enriched, 2.5 nTPM)
- STAT4: (group enriched, 121.5 nTPM)
- STMN1: (group enriched, 143.7 nTPM)
- STMN3: (lineage enriched, 6.2 nTPM)
- SUSD4: (lineage enriched, 10.2 nTPM)
- SYNE2: (group enriched, 38.6 nTPM)
- SYNGR1: (group enriched, 30.9 nTPM)
- SYTL2: (lineage enriched, 23.8 nTPM)
- TAFA1: (lineage enriched, 7.6 nTPM)
- TARP: (lineage enriched, 1208.2 nTPM)
- TBKBP1: (group enriched, 1.0 nTPM)
- TBX21: (group enriched, 15.7 nTPM)
- TC2N: (group enriched, 84.7 nTPM)
- TCEA3: (lineage enriched, 13.7 nTPM)
- TCF7: (group enriched, 97.5 nTPM)
- TENT5C: (group enriched, 13.7 nTPM)
- TGFBR3: (group enriched, 35.3 nTPM)
- THEM5 (thioesterase superfamily member 5): (lineage enriched, 1.7 nTPM)
- THEMIS: (lineage enriched, 57.0 nTPM)
- TIAM1: (group enriched, 33.6 nTPM)
- TIGIT: (lineage enriched, 196.2 nTPM)
- TIMD4: (lineage enriched, 4.0 nTPM)
- TJP3 (tight junction protein 3): (lineage enriched, 3.9 nTPM)
- TKTL1: (group enriched, 24.5 nTPM)
- TLE2: (group enriched, 1.2 nTPM)
- TM4SF19: (lineage enriched, 14.8 nTPM)
- TMEM116: (lineage enriched, 19.4 nTPM)
- TMEM132C: (lineage enriched, 1.8 nTPM)
- TMEM171: (lineage enriched, 24.1 nTPM)
- TMEM204 (transmembrane protein 204): (lineage enriched, 157.0 nTPM)
- TMEM244: (lineage enriched, 1.6 nTPM)
- TMEM255A: (lineage enriched, 2.8 nTPM)
- TMEM45B: (group enriched, 3.6 nTPM)
- TMIE: (lineage enriched, 2.4 nTPM)
- TMIGD2: (group enriched, 113.6 nTPM)
- TMPRSS3: (lineage enriched, 3.2 nTPM)
- TNF: (group enriched, 41.4 nTPM)
- TNFRSF18: (group enriched, 72.0 nTPM)
- TNFRSF25: (lineage enriched, 7.9 nTPM)
- TNFRSF4: (lineage enriched, 31.0 nTPM)
- TNFRSF9: (group enriched, 18.6 nTPM)
- TNFSF14: (group enriched, 61.2 nTPM)
- TNIP3: (lineage enriched, 6.2 nTPM)
- TNK1: (group enriched, 2.6 nTPM)
- TNNC1: (lineage enriched, 1.2 nTPM)
- TOX: (group enriched, 36.7 nTPM)
- TPBG: (lineage enriched, 1.4 nTPM)
- TPD52: (group enriched, 21.8 nTPM)
- TPGS1: (group enriched, 3.7 nTPM)
- TPO: (lineage enriched, 2.0 nTPM)
- TPX2: (group enriched, 8.1 nTPM)
- TRABD2A: (lineage enriched, 72.1 nTPM)
- TRAC: (lineage enriched, 4391.5 nTPM)
- TRAF1: (lineage enriched, 13.0 nTPM)
- TRAJ1: (lineage enriched, 3.7 nTPM)
- TRAJ10: (lineage enriched, 426.5 nTPM)
- TRAJ11: (lineage enriched, 139.3 nTPM)
- TRAJ12: (group enriched, 321.0 nTPM)
- TRAJ13: (lineage enriched, 126.6 nTPM)
- TRAJ14: (lineage enriched, 13.8 nTPM)
- TRAJ16: (lineage enriched, 60.3 nTPM)
- TRAJ17: (lineage enriched, 148.7 nTPM)
- TRAJ18 (T cell receptor alpha joining 18): (lineage enriched, 105.3 nTPM)
- TRAJ19: (lineage enriched, 1.7 nTPM)
- TRAJ2: (lineage enriched, 2.7 nTPM)
- TRAJ20: (lineage enriched, 225.5 nTPM)
- TRAJ21: (lineage enriched, 109.0 nTPM)
- TRAJ22: (lineage enriched, 192.6 nTPM)
- TRAJ23: (lineage enriched, 182.1 nTPM)
- TRAJ24: (lineage enriched, 95.7 nTPM)
- TRAJ25: (lineage enriched, 7.6 nTPM)
- TRAJ26: (lineage enriched, 152.1 nTPM)
- TRAJ27: (lineage enriched, 213.3 nTPM)
- TRAJ28: (lineage enriched, 138.8 nTPM)
- TRAJ29: (lineage enriched, 187.5 nTPM)
- TRAJ3: (lineage enriched, 294.6 nTPM)
- TRAJ30: (lineage enriched, 136.3 nTPM)
- TRAJ31: (lineage enriched, 170.3 nTPM)
- TRAJ32: (lineage enriched, 354.5 nTPM)
- TRAJ33: (lineage enriched, 2143.5 nTPM)
- TRAJ34 (T cell receptor alpha joining 34): (lineage enriched, 203.3 nTPM)
- TRAJ35: (lineage enriched, 73.6 nTPM)
- TRAJ36: (lineage enriched, 117.2 nTPM)
- TRAJ37 (T cell receptor alpha joining 37): (lineage enriched, 202.5 nTPM)
- TRAJ38: (lineage enriched, 124.5 nTPM)
- TRAJ39: (lineage enriched, 205.4 nTPM)
- TRAJ4: (lineage enriched, 273.9 nTPM)
- TRAJ40: (lineage enriched, 244.9 nTPM)
- TRAJ41: (lineage enriched, 305.5 nTPM)
- TRAJ42: (lineage enriched, 204.1 nTPM)
- TRAJ43: (lineage enriched, 264.5 nTPM)
- TRAJ44: (lineage enriched, 216.8 nTPM)
- TRAJ45: (lineage enriched, 320.1 nTPM)
- TRAJ46: (lineage enriched, 86.7 nTPM)
- TRAJ47: (lineage enriched, 133.4 nTPM)
- TRAJ48: (group enriched, 149.7 nTPM)
- TRAJ49: (group enriched, 362.0 nTPM)
- TRAJ5: (lineage enriched, 245.3 nTPM)
- TRAJ50 (T cell receptor alpha joining 50): (lineage enriched, 72.6 nTPM)
- TRAJ52: (lineage enriched, 167.6 nTPM)
- TRAJ53: (lineage enriched, 147.4 nTPM)
- TRAJ54: (lineage enriched, 186.7 nTPM)
- TRAJ56: (lineage enriched, 52.1 nTPM)
- TRAJ57: (lineage enriched, 156.2 nTPM)
- TRAJ58: (lineage enriched, 63.7 nTPM)
- TRAJ59 (T cell receptor alpha joining 59 (non-functional)): (lineage enriched, 5.3 nTPM)
- TRAJ6: (lineage enriched, 265.1 nTPM)
- TRAJ61: (group enriched, 8.0 nTPM)
- TRAJ7: (lineage enriched, 87.6 nTPM)
- TRAJ9: (lineage enriched, 298.3 nTPM)
- TRAT1: (group enriched, 314.1 nTPM)
- TRAV1-1: (lineage enriched, 30.7 nTPM)
- TRAV1-2: (lineage enriched, 2033.2 nTPM)
- TRAV10: (lineage enriched, 59.6 nTPM)
- TRAV12-1: (lineage enriched, 252.7 nTPM)
- TRAV12-2 (T cell receptor alpha variable 12-2): (lineage enriched, 143.7 nTPM)
- TRAV12-3: (lineage enriched, 257.5 nTPM)
- TRAV13-1: (lineage enriched, 330.5 nTPM)
- TRAV13-2: (lineage enriched, 115.2 nTPM)
- TRAV14DV4: (lineage enriched, 122.8 nTPM)
- TRAV16: (lineage enriched, 58.3 nTPM)
- TRAV17: (lineage enriched, 116.7 nTPM)
- TRAV18: (lineage enriched, 12.4 nTPM)
- TRAV19: (lineage enriched, 45.6 nTPM)
- TRAV2: (lineage enriched, 41.0 nTPM)
- TRAV20: (lineage enriched, 152.8 nTPM)
- TRAV21 (T cell receptor alpha variable 21): (lineage enriched, 393.4 nTPM)
- TRAV22: (lineage enriched, 59.8 nTPM)
- TRAV23DV6: (lineage enriched, 85.9 nTPM)
- TRAV24: (lineage enriched, 66.8 nTPM)
- TRAV25: (lineage enriched, 49.5 nTPM)
- TRAV26-1: (lineage enriched, 55.9 nTPM)
- TRAV26-2: (lineage enriched, 80.5 nTPM)
- TRAV27: (lineage enriched, 82.1 nTPM)
- TRAV29DV5: (lineage enriched, 126.5 nTPM)
- TRAV3: (lineage enriched, 113.1 nTPM)
- TRAV30: (lineage enriched, 42.5 nTPM)
- TRAV34: (lineage enriched, 16.9 nTPM)
- TRAV36DV7: (lineage enriched, 50.3 nTPM)
- TRAV38-1: (lineage enriched, 71.8 nTPM)
- TRAV38-2DV8: (lineage enriched, 228.3 nTPM)
- TRAV39: (lineage enriched, 36.8 nTPM)
- TRAV4: (lineage enriched, 168.5 nTPM)
- TRAV40: (lineage enriched, 6.4 nTPM)
- TRAV41: (lineage enriched, 77.3 nTPM)
- TRAV5: (lineage enriched, 81.7 nTPM)
- TRAV6: (lineage enriched, 59.8 nTPM)
- TRAV8-1: (lineage enriched, 54.6 nTPM)
- TRAV8-2: (lineage enriched, 191.1 nTPM)
- TRAV8-3: (lineage enriched, 153.7 nTPM)
- TRAV8-4: (lineage enriched, 235.9 nTPM)
- TRAV8-6: (lineage enriched, 125.4 nTPM)
- TRAV9-2: (lineage enriched, 352.1 nTPM)
- TRBC1: (lineage enriched, 3241.7 nTPM)
- TRBC2: (lineage enriched, 76.2 nTPM)
- TRBJ1-1: (lineage enriched, 1114.2 nTPM)
- TRBJ1-2: (lineage enriched, 803.6 nTPM)
- TRBJ1-3: (lineage enriched, 172.5 nTPM)
- TRBJ1-4: (group enriched, 294.5 nTPM)
- TRBJ1-5: (group enriched, 858.9 nTPM)
- TRBJ1-6: (lineage enriched, 209.7 nTPM)
- TRBJ2-1: (lineage enriched, 1690.7 nTPM)
- TRBJ2-2: (lineage enriched, 724.2 nTPM)
- TRBJ2-2P (T cell receptor beta joining 2-2P (non-functional)): (group enriched, 1438.8 nTPM)
- TRBJ2-3 (T cell receptor beta joining 2-3): (group enriched, 2323.3 nTPM)
- TRBJ2-5: (lineage enriched, 1105.0 nTPM)
- TRBJ2-7: (lineage enriched, 4232.8 nTPM)
- TRBV10-1 (T cell receptor beta variable 10-1): (lineage enriched, 9.5 nTPM)
- TRBV10-2: (lineage enriched, 33.7 nTPM)
- TRBV10-3: (lineage enriched, 203.8 nTPM)
- TRBV11-1 (T cell receptor beta variable 11-1): (lineage enriched, 30.4 nTPM)
- TRBV11-3: (lineage enriched, 12.0 nTPM)
- TRBV12-3: (lineage enriched, 46.2 nTPM)
- TRBV12-4: (lineage enriched, 54.6 nTPM)
- TRBV12-5: (lineage enriched, 9.9 nTPM)
- TRBV13: (lineage enriched, 21.1 nTPM)
- TRBV14: (lineage enriched, 27.2 nTPM)
- TRBV15: (lineage enriched, 27.8 nTPM)
- TRBV16: (lineage enriched, 5.8 nTPM)
- TRBV18: (lineage enriched, 102.3 nTPM)
- TRBV19: (lineage enriched, 88.7 nTPM)
- TRBV2: (lineage enriched, 123.1 nTPM)
- TRBV20-1: (lineage enriched, 355.4 nTPM)
- TRBV20OR9-2: (lineage enriched, 23.4 nTPM)
- TRBV23-1: (lineage enriched, 1.0 nTPM)
- TRBV24-1: (lineage enriched, 26.8 nTPM)
- TRBV25-1: (lineage enriched, 25.9 nTPM)
- TRBV27: (lineage enriched, 112.3 nTPM)
- TRBV28 (T cell receptor beta variable 28): (lineage enriched, 155.2 nTPM)
- TRBV29-1: (lineage enriched, 178.9 nTPM)
- TRBV3-1: (lineage enriched, 117.7 nTPM)
- TRBV30: (lineage enriched, 162.9 nTPM)
- TRBV4-1: (lineage enriched, 177.3 nTPM)
- TRBV4-2: (lineage enriched, 100.5 nTPM)
- TRBV5-1 (T cell receptor beta variable 5-1): (lineage enriched, 296.4 nTPM)
- TRBV5-3: (lineage enriched, 2.7 nTPM)
- TRBV5-4: (lineage enriched, 116.1 nTPM)
- TRBV5-5: (lineage enriched, 42.1 nTPM)
- TRBV5-6: (lineage enriched, 66.3 nTPM)
- TRBV5-7: (lineage enriched, 1.3 nTPM)
- TRBV6-1: (lineage enriched, 118.2 nTPM)
- TRBV6-3: (lineage enriched, 92.3 nTPM)
- TRBV6-4: (lineage enriched, 231.9 nTPM)
- TRBV6-5: (lineage enriched, 138.3 nTPM)
- TRBV6-6: (lineage enriched, 81.7 nTPM)
- TRBV6-7 (T cell receptor beta variable 6-7 (non-functional)): (lineage enriched, 1.9 nTPM)
- TRBV6-8: (lineage enriched, 1.1 nTPM)
- TRBV7-1: (lineage enriched, 2.8 nTPM)
- TRBV7-2: (lineage enriched, 572.2 nTPM)
- TRBV7-3: (lineage enriched, 32.0 nTPM)
- TRBV7-4: (lineage enriched, 2.9 nTPM)
- TRBV7-6 (T cell receptor beta variable 7-6): (lineage enriched, 86.4 nTPM)
- TRBV7-7: (lineage enriched, 10.1 nTPM)
- TRBV7-9: (lineage enriched, 95.3 nTPM)
- TRBV9: (lineage enriched, 27.3 nTPM)
- TRDC: (group enriched, 5889.0 nTPM)
- TRDJ1: (group enriched, 13512.1 nTPM)
- TRDJ2: (group enriched, 958.5 nTPM)
- TRDJ3 (T cell receptor delta joining 3): (lineage enriched, 2227.1 nTPM)
- TRDJ4: (group enriched, 123.3 nTPM)
- TRDV1: (lineage enriched, 1076.1 nTPM)
- TRDV2: (lineage enriched, 3231.7 nTPM)
- TRDV3: (lineage enriched, 63.6 nTPM)
- TRGC1: (group enriched, 59.7 nTPM)
- TRGC2: (lineage enriched, 459.6 nTPM)
- TRGJ1: (lineage enriched, 259.5 nTPM)
- TRGJ2: (lineage enriched, 259.5 nTPM)
- TRGJP: (lineage enriched, 1391.1 nTPM)
- TRGJP2: (group enriched, 367.8 nTPM)
- TRGV10: (lineage enriched, 197.2 nTPM)
- TRGV11: (lineage enriched, 2.9 nTPM)
- TRGV2 (T cell receptor gamma variable 2): (lineage enriched, 148.1 nTPM)
- TRGV3: (lineage enriched, 59.2 nTPM)
- TRGV4: (lineage enriched, 98.1 nTPM)
- TRGV8: (lineage enriched, 40.7 nTPM)
- TRGV9: (lineage enriched, 427.3 nTPM)
- TRIB1: (group enriched, 2.8 nTPM)
- TRIB2: (group enriched, 48.7 nTPM)
- TRIM16: (lineage enriched, 44.9 nTPM)
- TRIM37: (group enriched, 8.3 nTPM)
- TRIM69: (lineage enriched, 4.3 nTPM)
- TROAP (trophinin associated protein): (lineage enriched, 8.7 nTPM)
- TSHR: (group enriched, 6.9 nTPM)
- TSHZ2: (lineage enriched, 3.0 nTPM)
- TSPAN15: (lineage enriched, 19.5 nTPM)
- TSPAN5: (group enriched, 6.1 nTPM)
- TSPAN6: (lineage enriched, 2.1 nTPM)
- TTC16: (lineage enriched, 1.6 nTPM)
- TTC38: (group enriched, 90.7 nTPM)
- TTC39B: (group enriched, 7.4 nTPM)
- TTC39C: (lineage enriched, 115.6 nTPM)
- TUBB2A: (group enriched, 3.2 nTPM)
- TUBB4A: (group enriched, 5.4 nTPM)
- TUFT1: (group enriched, 3.5 nTPM)
- TXK: (group enriched, 49.8 nTPM)
- TYMS: (group enriched, 14.1 nTPM)
- UBASH3A: (lineage enriched, 32.3 nTPM)
- UBE2C: (group enriched, 8.2 nTPM)
- UHRF1: (group enriched, 2.3 nTPM)
- ULBP2: (lineage enriched, 2.7 nTPM)
- UNC45B: (lineage enriched, 1.1 nTPM)
- USP44 (ubiquitin specific peptidase 44): (group enriched, 6.1 nTPM)
- UTS2: (lineage enriched, 45.4 nTPM)
- VANGL1: (group enriched, 3.0 nTPM)
- VIPR1: (group enriched, 2.7 nTPM)
- VIT (vitrin): (lineage enriched, 2.3 nTPM)
- VSIG1: (lineage enriched, 13.0 nTPM)
- WNT1 (Wnt family member 1): (lineage enriched, 5.1 nTPM)
- WNT7A: (lineage enriched, 1.7 nTPM)
- XKRX: (group enriched, 1.5 nTPM)
- XPNPEP2: (group enriched, 4.3 nTPM)
- ZAP70: (group enriched, 137.8 nTPM)
- ZBTB16: (group enriched, 37.5 nTPM)
- ZCCHC12: (lineage enriched, 1.2 nTPM)
- ZFYVE28: (group enriched, 1.9 nTPM)
- ZNF239 (zinc finger protein 239): (group enriched, 6.4 nTPM)
- ZNF365: (group enriched, 5.9 nTPM)
- ZNF549: (group enriched, 4.6 nTPM)
- ZNF563: (group enriched, 8.9 nTPM)
- ZNF600: (group enriched, 21.6 nTPM)
- ZNF683: (lineage enriched, 172.8 nTPM)
- ZNF80: (lineage enriched, 1.2 nTPM)
- ZNF821: (group enriched, 5.7 nTPM)
- ZNF831 (zinc finger protein 831): (group enriched, 2.2 nTPM)
- ZNRF1: (group enriched, 2.5 nTPM)
- ZWINT (ZW10 interacting kinetochore protein): (lineage enriched, 17.0 nTPM)

Gene class: Elevated expression in T-cells (blood lineage)
